Sesamum radiatum: curated Gene Ontology annotations
Source: UniProt-GOA
Evidence codes: EXP inferred from experiment

piperitol synthase activity (molecular function, GO:0102915)
- CYP81Q2 ((+)-piperitol/(+)-sesamin synthase CYP81Q2): enables, EXP PMID:16785429
